Organism: Saccharomyces cerevisiae S288C
Source: Gene Ontology annotations
Aspect: cellular component
Evidence codes: IEA electronic annotation

Genes annotated directly (2):
- LSM4 (U6 snRNA complex subunit LSM4): part of, IEA
- SMD1 (mRNA splicing protein SMD1): part of, IEA

Further genes annotated to more specific terms (66):
MAK31, NAM8, SMB1, PRP9, LSM2, LEA1, PRP28, PRP24, BUD13, LSM8, PRP11, SMD2, CUS2, SAD1, DIB1, SNU71, RDS3, LSM3, HSH155, HSH49, YHC1, PRP31, SNU114, PRP8, PML1,
PRP3, SNR7-S, SNU13, PRP42, MSL1, SNU56, SME1, PRP40, SNR7-L, CUS1, BRR2, PRP39, SNU66, PBP2, LSM5, IST3, SPP381, SNU23, LSR1, SNR14, SMX2, SMX3, LSM7, YSF3, SNR6,
SNP1, PRP4, SMD3, PRP6, MUD1, LUC7, RSE1, URN1, PRP21, AAR2, SNR19, LIN1, LSM6, BUD31, PRP38, PRP18

GO term: spliceosomal snRNP complex
A small ribonucleoprotein complex involved in formation of the spliceosome.
Identifier: GO:0097525
Parent terms: is a small nuclear ribonucleoprotein complex
Child terms with annotated genes: U5 snRNP (18); U1 snRNP (20); U2 snRNP (24); U4 snRNP (12); U6 snRNP (10); U4/U6 snRNP (19); spliceosomal tri-snRNP complex (35)
